Compound: T5-8
Species: Homo sapiens
Database: Probes & Drugs

Targets (6):
- NSD2 (nuclear receptor binding SET domain protein 2): biochemical pActivity 6.01
- RIN1 (Ras and Rab interactor 1): biochemical pActivity 5.18
- REL1: biochemical pActivity 5.46
- MSRA (methionine sulfoxide reductase A): biochemical pActivity 5.44
- ABL1 (ABL proto-oncogene 1, non-receptor tyrosine kinase): biochemical pActivity 5.18
- PAX8 (paired box 8): cellular pActivity 5.48
